Organism: Homo sapiens
Source: Human Reference Atlas ASCT+B tables
Organ: allen brain
References: Siletti, Kimberly et al. 2022. "Transcriptomic diversity of cell types across the adult human brain." bioRxiv. https://doi.org/10.1101/2022.10.12.511898; https://doi.org/10.1101/2022.10.12.511898

Gene markers (3):
AC092684.1, CASQ2, CD226

Cell type: Thex_451, allen brain
Located in: thalamus
